# structural constituent of presynaptic active zone

Organism: Canis lupus familiaris
Source: Gene Ontology annotations
Aspect: molecular function
Evidence codes: IBA biological aspect of ancestor; IEA electronic annotation

The action of a molecule that contributes to the structural integrity of a presynaptic active zone.

Genes annotated directly (7):
- A0A8I3PXP0: enables, IEA
- RIMS2 (regulating synaptic membrane exocytosis 2): enables, IBA
- ERC2 (ELKS/RAB6-interacting/CAST family member 2): enables, IEA
- RIMS1 (regulating synaptic membrane exocytosis 1): enables, IBA
- PCLO (piccolo presynaptic cytomatrix protein): enables, IBA; IEA
- ERC1 (ELKS/RAB6-interacting/CAST family member 1): enables, IEA
- BSN (bassoon presynaptic cytomatrix protein): enables, IBA; IEA

Identifier: GO:0098882
Synonyms: structural constituent of active zone
Parent terms: is a structural constituent of synapse
